Organism: Homo sapiens
Source: Harmonizome dataset GO Biological Process Annotations 2025
Set type: biological process
Association: gene-biological process associations from curated gene annotations
Measurement: association by literature curation

Genes (102):
DRG2 EEF1D EIF2B1 EIF2B2 EIF2B3 EIF2B4 EIF2B5 EIF2S2 EIF2S3 EIF3I EIF3M EIF4A1 EIF4A2 ETF1 FAU FTSJ1 GTPBP1 MRPL13 RACK1 RPL10A RPL11 RPL12 RPL13A RPL14 RPL15
RPL17-C18orf32 RPL18 RPL18A RPL19 RPL21 RPL22 RPL22L1 RPL23 RPL23A RPL26 RPL26L1 RPL27 RPL27A RPL28 RPL29 RPL3 RPL30 RPL31 RPL32 RPL34 RPL35 RPL35A RPL36 RPL36A RPL37
RPL37A RPL38 RPL39 RPL4 RPL41 RPL5 RPL6 RPL7 RPL7A RPL8 RPL9 RPLP0 RPLP1 RPLP2 RPS10 RPS11 RPS12 RPS13 RPS14 RPS15 RPS15A RPS16 RPS17 RPS18 RPS19
RPS2 RPS20 RPS21 RPS23 RPS24 RPS25 RPS26 RPS27 RPS27A RPS28 RPS29 RPS3 RPS3A RPS4X RPS5 RPS6 RPS7 RPS8 RPS9 RPSA RPSA2 RSL24D1 RWDD1 SARS1 UBA52
VTA1 ZC3H15

Gene set: cytoplasmic translation
The chemical reactions and pathways resulting in the formation of a protein in the cytoplasm. This is a ribosome-mediated process in which the information in messenger RNA (mRNA) is used to specify the sequence of amino acids in the protein. (Gene Ontology, GO_0002181)
Link: http://amigo.geneontology.org/amigo/term/GO:0002181
